Organism: Caenorhabditis elegans
Source: WormEnrichr library GO Biological Process 2018
Set type: genes annotated to a Gene Ontology biological process

Genes (24):
- C08F8.2 (ATP-dependent RNA helicase SUV3 homolog, mitochondrial)
- cps-6 (Endonuclease G, mitochondrial)
- crn-1 (Flap endonuclease 1)
- crn-4 (3'-5' exonuclease crn-4)
- dcr-1 (Death-promoting deoxyribonuclease)
- dcs-1 (5'-(N(7)-methyl 5'-triphosphoguanosine)-;m7GpppX diphosphatase)
- dis-3 (putative exosome complex exonuclease RRP44)
- disl-2 (DIS3-like exonuclease 2)
- eri-1 (3'-5' exonuclease eri-1)
- K12D12.5 (RNase H domain-containing protein)
- lin-41 (Protein lin-41)
- mtr-4 (mRNA transport homolog 4)
- parn-1 (3'-5' exoribonuclease parn-1)
- pnpt-1 (polyribonucleotide nucleotidyltransferase)
- puf-6 (Pumilio domain-containing protein 6)
- puf-9 (PUM-HD domain-containing protein)
- rnh-1.0 (Ribonuclease H1;ribonuclease H)
- rnh-1.1 (ribonuclease H)
- rnh-1.3 (RNase H type-1 domain-containing protein)
- rnh-2 (Ribonuclease H2 subunit A)
- rnst-2 (Ribonuclease T2 protein rnst-2)
- skih-2 (Helicase SKI2W)
- T09F3.5 (RNase H type-1 domain-containing protein)
- tsn-1 (Staphylococcal nuclease domain-containing protein 1)

Set: RNA catabolic process (GO:0006401)
